Organism: Homo sapiens
Source: Enrichr library Virus-Host PPI P-HIPSTer 2020
Set type: human proteins that interact, or are predicted to interact, with a virus or viral protein
Resource: http://phipster.org/

Genes (34):
AP2A1, ATM, B2M, BAG3, BRCA1, CD8A, CSNK2A1, DIAPH1, EP300, EZR, FASLG, FN1, GRB2, ICAM1, MEX3C, NPM1, PFAS, PSMD4, SFN, SQSTM1, SRC, SRPK2, STAT1, STAT3, SUMO2,
TERF2, VARS1, VCAM1, YWHAB, YWHAE, YWHAG, YWHAH, YWHAQ, YWHAZ

Set: Human cosavirus D VP1
